# GO0050544 arachidonic acid binding

Organism: Mus musculus
Source: miEAA, miRWalk GO mature

microRNAs (2):
mmu-let-7b-5p mmu-miR-27a-3p
